Gene list: TG(20:2n6/20:0/18:3(9Z,12Z,15Z))
Species: Homo sapiens
Database: Harmonizome dataset HMDB Metabolites of Enzymes
Link: http://www.hmdb.ca/metabolites/HMDB53322
Set type: metabolite
Association: protein-metabolite associations by manual literature curation
Measurement: association by literature curation

Genes (34):
APOA1, APOA4, APOA5, APOB, APOC3, APOE, CD36, CEL, CES1, CETP, CPT1A, CPT1B, CPT2, DGAT1, DGAT2, LIPA, LIPC, LIPE, LIPF, LIPG, LPL, MGLL, MOGAT1, MOGAT2, MOGAT3,
MTTP, P4HB, PLB1, PNLIP, PNLIPRP1, PNLIPRP2, PNPLA3, PNPLA4, SLC27A1
